PMC7672319-mmc2.xlsx-Stemness MSigDB62sel gmx-KORKOLA TERATOMA UP
Homo sapiens, Enrichr library Rummagene signatures

Study: PMC7672319
Set type: gene sets mined from supplementary tables of open-access papers
Resource: https://rummagene.com/

Labelled up (15):
A2M, ARHGDIB, CCND2, CLEC7A, EMP1, ETV6, ITFG2, MGP, PHB2, PTMS, RECQL, SLC2A14, SLC2A3, TAPBPL, TNFRSF1A
